Organism: Homo sapiens
Source: DSigDB
Evidence: approved drug, PubChem bioassay activity

Targets (5):
- CHRNA1 (cholinergic receptor nicotinic alpha 1 subunit)
- CHRNB1 (cholinergic receptor nicotinic beta 1 subunit)
- CHRND (cholinergic receptor nicotinic delta subunit)
- CHRNE (cholinergic receptor nicotinic epsilon subunit)
- CHRNG (cholinergic receptor nicotinic gamma subunit)

Compound: PANCURONIUM BROMIDE
